# regulation of epidermal growth factor receptor signaling pathway (GO:0042058)

Organism: Drosophila melanogaster
Source: FlyEnrichr library GO Biological Process GeneRIF
Set type: genes linked to the term through PubMed papers that mention both

Genes (24):
bnl, bowl, bsk, C15, Dll, dock, dpp, E(spl)m8-HLH, Egfr, G9a, InR, Jarid2, N, pnt, Ptp61F, Pvr, rn, scaf, sd, sev, sqh, Usp5, vn, yki
